ribosomal S6-glutamic acid ligase activity
Pseudomonas aeruginosa PAO1, Gene Ontology annotations

Catalysis of the posttranslational transfer of one or more glutamic acid residues to the C-terminus of ribosomal protein S6.

Identifier: GO:0018169
Parent terms: is a protein-glutamic acid ligase activity
Aspect: molecular function
Evidence codes: IBA biological aspect of ancestor

Genes annotated directly (2):
- PA1766 (hypothetical protein): enables, IBA
- rimK (ribosomal protein S6 modification protein): enables, IBA
